Organism: Gallus gallus
Source: Gene Ontology annotations
Aspect: biological process
Evidence codes: IBA biological aspect of ancestor; IEA electronic annotation

Genes annotated directly (4):
- ARG2 (arginase 2): involved in, IEA; IBA
- ASL (argininosuccinate lyase): involved in, IEA
- ASL1 (argininosuccinate lyase 1): involved in, IEA
- F1NKG5: involved in, IBA

Further genes annotated to more specific terms (6):
- NOS1 (nitric oxide synthase 1)
- NOS3 (nitric oxide synthase 3)
- AGMAT (agmatinase)
- NOS2 (nitric oxide synthase 2)
- OTC (ornithine carbamoyltransferase)
- ASS1 (argininosuccinate synthase 1)

GO term: arginine metabolic process
The chemical reactions and pathways involving arginine, 2-amino-5-(carbamimidamido)pentanoic acid.
Identifier: GO:0006525
Synonyms: arginine metabolism
Parent terms: is a amino acid metabolic process; is a carboxylic acid metabolic process
Child terms with annotated genes: L-arginine biosynthetic process (4); L-arginine catabolic process (5)
